# MRPL45

Organism: Homo sapiens
Source: miEAA, NPInter mature

microRNAs (13):
- hsa-miR-1272
- hsa-miR-196b-3p
- hsa-miR-93-3p
- hsa-miR-548m
- hsa-miR-196a-3p
- hsa-miR-30c-2-3p
- hsa-miR-30c-1-3p
- hsa-miR-4306
- hsa-miR-186-3p
- hsa-miR-1296-5p
- hsa-miR-338-3p
- hsa-miR-624-3p
- hsa-miR-185-3p
